heart ventricle
Rattus norvegicus, TISSUES (Jensen lab), knowledge channel; confidence from 1 to 5

A chamber of the heart which receives blood from a corresponding atrium and from which blood is forced into the arteries.

Identifier: BTO:0000862
Parent terms: part of heart
Aspect: BrendaTissueOBO

Genes annotated directly (1):
- Myl3 (myosin light chain 3): confidence 4, UniProtKB-RC
